# GO0030890 positive regulation of b cell proliferation

Organism: Mus musculus
Source: miEAA, miRWalk GO mature

microRNAs (34):
- mmu-miR-302d-3p
- mmu-miR-26a-5p
- mmu-miR-24-3p
- mmu-miR-106b-5p
- mmu-let-7a-5p
- mmu-let-7e
- mmu-miR-497a-5p
- mmu-miR-195a-5p
- mmu-miR-9-5p
- mmu-miR-425-5p
- mmu-miR-15a-5p
- mmu-miR-27b-3p
- mmu-miR-223-3p
- mmu-miR-291b-3p
- mmu-let-7e-5p
- mmu-miR-124-3p
- mmu-miR-16-5p
- mmu-miR-30e-5p
- mmu-miR-181a-5p
- mmu-miR-200b-3p
- mmu-miR-294-3p
- mmu-miR-449a-5p
- mmu-miR-93-5p
- mmu-let-7b-5p
- mmu-miR-34c-5p
- mmu-miR-291a-3p
- mmu-miR-21a-5p
- mmu-miR-340-5p
- mmu-miR-210-3p
- mmu-miR-7b-5p
- mmu-miR-34a-5p
- mmu-miR-295-3p
- mmu-miR-181a-1-3p
- mmu-miR-503-5p
